indomethacin
Homo sapiens, Harmonizome dataset GeneRIF Biological Term Annotations

Set type: biological term
Association: gene-biological term associations from literature-supported statements describing functions of genes
Measurement: association by literature curation

Genes (14):
- PTGR2 (prostaglandin reductase 2)
- PTGDR2 (prostaglandin D2 receptor 2)
- LAMC1 (laminin subunit gamma 1)
- TNFRSF10B (TNF receptor superfamily member 10b)
- NFKB1 (nuclear factor kappa B subunit 1)
- ABCC2 (ATP binding cassette subfamily C member 2)
- TNFSF10 (TNF superfamily member 10)
- ABCC3 (ATP binding cassette subfamily C member 3)
- RELA (RELA proto-oncogene, NF-kB subunit)
- PTEN (phosphatase and tensin homolog)
- BIRC5 (baculoviral IAP repeat containing 5)
- EGFR (epidermal growth factor receptor)
- GCLC (glutamate-cysteine ligase catalytic subunit)
- PTGER2 (prostaglandin E receptor 2)
